Organism: Homo sapiens
Source: Human Phenotype Ontology gene annotations
Further genes annotated only to more specific terms: 1025

Genes with this phenotype in their diseases (16):
- ATCAY (ATCAY kinesin light chain interacting caytaxin): Cerebellar ataxia, Cayman type (ORPHA:94122)
- CA2 (carbonic anhydrase 2): Osteopetrosis with renal tubular acidosis (ORPHA:2785, occasional)
- FBXO22 (F-box protein 22): Tayoun-Maawali syndrome (OMIM:621184, 3/13)
- KATNB1 (katanin regulatory subunit B1): Lissencephaly syndrome, Norman-Roberts type (ORPHA:89844, occasional)
- KRT25 (keratin 25): Woolly hair (ORPHA:170, occasional)
- KRT71 (keratin 71): Woolly hair (ORPHA:170, occasional)
- KRT74 (keratin 74): Woolly hair (ORPHA:170, occasional)
- LIPH (lipase H): Woolly hair (ORPHA:170, occasional)
- LPAR6 (lysophosphatidic acid receptor 6): Woolly hair (ORPHA:170, occasional)
- NDE1 (nudE neurodevelopment protein 1): Lissencephaly syndrome, Norman-Roberts type (ORPHA:89844, occasional)
- OPN1SW (opsin 1, short wave sensitive): Tritanopia (ORPHA:88629, frequent)
- POLG (DNA polymerase gamma, catalytic subunit): Autosomal recessive progressive external ophthalmoplegia (ORPHA:254886, occasional)
- RELN (reelin): Lissencephaly syndrome, Norman-Roberts type (ORPHA:89844, occasional)
- RRM1 (ribonucleotide reductase catalytic subunit M1): Autosomal recessive progressive external ophthalmoplegia (ORPHA:254886, occasional)
- TK2 (thymidine kinase 2): Autosomal recessive progressive external ophthalmoplegia (ORPHA:254886, occasional)
- TOP3A (DNA topoisomerase III alpha): Autosomal recessive progressive external ophthalmoplegia (ORPHA:254886, occasional)

Genes in whose patients this phenotype was looked for and not seen (7):
- ATCAY : Cayman type cerebellar ataxia (OMIM:601238, 0/5)
- CPLANE1 (ciliogenesis and planar polarity effector complex subunit 1): Joubert syndrome 17 (OMIM:614615, 0/10)
- CTNS : ocular cystinosis (OMIM:219750, 0/4)
- DAP3 (death associated protein 3): Perrault syndrome 7 (OMIM:621101, 0/3)
- ERCC1 : cerebrooculofacioskeletal syndrome 4 (OMIM:610758, 0/1)
- PDZD7 : hearing loss, autosomal recessive 57 (OMIM:618003, 0/1)
- RNU6ATAC : Mendez-Johnson immunoneurologic syndrome (OMIM:621585, 0/1)

Phenotype: Abnormal retinal morphology
A structural abnormality of the retina.
Identifier: HP:0000479
Synonyms: Abnormal retina; Abnormality of the retina; Anomaly of the retina; Retina issue
Parent terms: is a Abnormal fundus morphology
Child terms with annotated genes: Retinal coloboma (32); Retinopathy (147); Abnormal chorioretinal morphology (173); Retinal detachment (121); Retinal degeneration (324); Retinal dystrophy (370); Retinal hemorrhage (33); Angioid streaks (10); Abnormal macular morphology (292); Abnormal retinal pigmentation (346); Retinal infarction (1); Retinal dysplasia (28); Abnormal retinal vascular morphology (304); Retinal fold (12); Aplasia/Hypoplasia of the retina (26); Retinal hamartoma (21); Retinal perforation (9); Retinal neoplasm (3); Abnormal retinal nerve fiber layer morphology (21); Retinoschisis (8); Yellow/white retinal lesion (162); Subretinal fluid (10); Retinal edema (113); Subretinal deposits (7); Sub-RPE deposits (2); Retinitis (4); Retinal peau d'orange (4)
